protein localization to centrosome (GO:0071539)
Rattus norvegicus, miEAA, GO Annotations indirect mature

microRNAs (1):
- rno-miR-290
